Transport and synthesis of PAPS
Homo sapiens, miEAA, miRPathDB Reactome mature

microRNAs (2):
hsa-miR-1297 hsa-miR-4465
